Organism: Dictyostelium discoideum
Source: Gene Ontology annotations
Aspect: cellular component
Evidence codes: IBA biological aspect of ancestor

Genes annotated directly (1):
- DDB_G0270412 (hypothetical protein): part of, IBA

GO term: MICOS complex
Mitochondrial inner membrane complex involved in maintenance of crista junctions, inner membrane architecture, and formation of contact sites to the outer membrane. In Saccharomyces cerevisiae the complex has six subunits: MIC10, MIC12, MIC19, MIC26, MIC27, and MIC60.
Identifier: GO:0061617
Synonyms: Fcj1 complex; MINOS complex; mitochondrial contact site and cristae organizing system; MitOS complex
Parent terms: is a inner mitochondrial membrane protein complex
